microRNA set: G protein-coupled receptor kinase activity (GO:0004703)
Species: Homo sapiens
Database: miEAA, GO Annotations indirect mature

microRNAs (165):
hsa-miR-106a-5p, hsa-miR-106b-5p, hsa-miR-10a-5p, hsa-miR-10b-5p, hsa-miR-1206, hsa-miR-122-5p, hsa-miR-1233-5p, hsa-miR-1247-3p, hsa-miR-127-3p, hsa-miR-1270, hsa-miR-1285-3p, hsa-miR-1297, hsa-miR-1298-3p, hsa-miR-1303, hsa-miR-1304-3p, hsa-miR-1305, hsa-miR-130a-5p, hsa-miR-153-5p, hsa-miR-17-5p, hsa-miR-181a-5p, hsa-miR-181b-5p, hsa-miR-181c-5p, hsa-miR-181d-5p, hsa-miR-1827, hsa-miR-185-3p,
hsa-miR-192-5p, hsa-miR-193b-5p, hsa-miR-194-3p, hsa-miR-1976, hsa-miR-19a-3p, hsa-miR-19a-5p, hsa-miR-19b-1-5p, hsa-miR-19b-2-5p, hsa-miR-2052, hsa-miR-20a-5p, hsa-miR-20b-5p, hsa-miR-211-3p, hsa-miR-2276-3p, hsa-miR-23a-3p, hsa-miR-23b-3p, hsa-miR-23c, hsa-miR-26a-5p, hsa-miR-26b-5p, hsa-miR-2861, hsa-miR-302b-5p, hsa-miR-302d-5p, hsa-miR-3153, hsa-miR-3163, hsa-miR-3187-5p, hsa-miR-3189-5p,
hsa-miR-3194-3p, hsa-miR-320a-3p, hsa-miR-326, hsa-miR-335-3p, hsa-miR-338-3p, hsa-miR-339-5p, hsa-miR-340-5p, hsa-miR-361-5p, hsa-miR-3612, hsa-miR-3613-3p, hsa-miR-378g, hsa-miR-3912-3p, hsa-miR-411-5p, hsa-miR-421, hsa-miR-4262, hsa-miR-4269, hsa-miR-4270, hsa-miR-4279, hsa-miR-4441, hsa-miR-4443, hsa-miR-4455, hsa-miR-4465, hsa-miR-4486, hsa-miR-4514, hsa-miR-4531,
hsa-miR-4639-3p, hsa-miR-4668-3p, hsa-miR-4668-5p, hsa-miR-4676-5p, hsa-miR-4683, hsa-miR-4690-3p, hsa-miR-4692, hsa-miR-4709-5p, hsa-miR-4711-5p, hsa-miR-4722-3p, hsa-miR-4742-5p, hsa-miR-4795-5p, hsa-miR-483-5p, hsa-miR-5001-3p, hsa-miR-5008-5p, hsa-miR-500b-3p, hsa-miR-505-3p, hsa-miR-5189-5p, hsa-miR-518a-5p, hsa-miR-5190, hsa-miR-519a-3p, hsa-miR-519b-3p, hsa-miR-519c-3p, hsa-miR-519d-3p, hsa-miR-520g-3p,
hsa-miR-520h, hsa-miR-526b-3p, hsa-miR-527, hsa-miR-548ac, hsa-miR-548ae-3p, hsa-miR-548ah-3p, hsa-miR-548aj-3p, hsa-miR-548am-3p, hsa-miR-548aq-3p, hsa-miR-548bb-3p, hsa-miR-548c-3p, hsa-miR-548d-3p, hsa-miR-548h-3p, hsa-miR-548j-3p, hsa-miR-548x-3p, hsa-miR-548z, hsa-miR-5685, hsa-miR-574-5p, hsa-miR-575, hsa-miR-593-5p, hsa-miR-602, hsa-miR-6089, hsa-miR-609, hsa-miR-612, hsa-miR-615-3p,
hsa-miR-620, hsa-miR-642a-3p, hsa-miR-642b-3p, hsa-miR-6499-3p, hsa-miR-650, hsa-miR-652-3p, hsa-miR-652-5p, hsa-miR-6715b-5p, hsa-miR-6727-3p, hsa-miR-6728-3p, hsa-miR-6732-3p, hsa-miR-6733-3p, hsa-miR-6733-5p, hsa-miR-6739-5p, hsa-miR-6747-3p, hsa-miR-6747-5p, hsa-miR-6754-5p, hsa-miR-6776-5p, hsa-miR-6778-3p, hsa-miR-6778-5p, hsa-miR-6791-3p, hsa-miR-6794-3p, hsa-miR-6796-3p, hsa-miR-6829-3p, hsa-miR-6829-5p,
hsa-miR-6832-5p, hsa-miR-6836-3p, hsa-miR-6860, hsa-miR-6867-5p, hsa-miR-6890-3p, hsa-miR-7159-5p, hsa-miR-767-5p, hsa-miR-769-5p, hsa-miR-7847-3p, hsa-miR-7850-5p, hsa-miR-8064, hsa-miR-8485, hsa-miR-874-5p, hsa-miR-93-5p, hsa-miR-9500
